# nadph binding

Organism: Homo sapiens
Source: Harmonizome dataset GO Molecular Function Annotations
Set type: molecular function
Association: gene-molecular function associations from curated gene annotations
Measurement: association by literature curation

Interacting selectively and non-covalently with the reduced form, NADPH, of nicotinamide-adenine dinucleotide phosphate, a coenzyme involved in many redox and biosynthetic reactions. (Gene Ontology, GO_0070402)

Genes (11):
- TP53I3 (tumor protein p53 inducible protein 3)
- FASN (fatty acid synthase)
- CBR3 (carbonyl reductase 3)
- DECR1 (2,4-dienoyl-CoA reductase 1)
- CBR4 (carbonyl reductase 4)
- HMGCR (3-hydroxy-3-methylglutaryl-CoA reductase)
- QDPR (quinoid dihydropteridine reductase)
- GRHPR (glyoxylate and hydroxypyruvate reductase)
- MTRR (5-methyltetrahydrofolate-homocysteine methyltransferase reductase)
- KCNAB1 (potassium voltage-gated channel subfamily A regulatory beta subunit 1)
- CRYZ (crystallin zeta)

Link: http://amigo.geneontology.org/amigo/term/GO:0070402
